Organism: Homo sapiens
Source: Enrichr library lncHUB lncRNA Co-Expression
Set type: genes whose expression correlates most with the named gene across public RNA-seq samples
Resource: https://amp.pharm.mssm.edu/lnchub/

Genes (100):
- LLGL2 (LLGL scribble cell polarity complex component 2)
- ICA1 (islet cell autoantigen 1)
- ANO9 (anoctamin 9)
- KRTAP5-1 (keratin associated protein 5-1)
- SH3YL1 (SH3 and SYLF domain containing 1)
- RPIA (ribose 5-phosphate isomerase A)
- IL17RE (interleukin 17 receptor E)
- CAPN10 (calpain 10)
- AKAP1 (A-kinase anchoring protein 1)
- FBXL8 (F-box and leucine rich repeat protein 8)
- ENGASE (endo-beta-N-acetylglucosaminidase)
- CCDC183 (coiled-coil domain containing 183)
- KCNK5 (potassium two pore domain channel subfamily K member 5)
- ABHD11 (abhydrolase domain containing 11)
- CDX1 (caudal type homeobox 1)
- BICDL2 (BICD family like cargo adaptor 2)
- MISP (mitotic spindle positioning)
- CDX2 (caudal type homeobox 2)
- ETS2 (ETS proto-oncogene 2, transcription factor)
- ARHGEF16 (Rho guanine nucleotide exchange factor 16)
- B3GNT3 (UDP-GlcNAc:betaGal beta-1,3-N-acetylglucosaminyltransferase 3)
- TRABD2A (TraB domain containing 2A)
- ADAP1 (ArfGAP with dual PH domains 1)
- C2orf15 (chromosome 2 open reading frame 15)
- VIL1 (villin 1)
- DUS1L (dihydrouridine synthase 1 like)
- SH3BGRL2 (SH3 domain binding glutamate rich protein like 2)
- AP1M2 (adaptor related protein complex 1 subunit mu 2)
- ILDR1 (immunoglobulin like domain containing receptor 1)
- PRR5-ARHGAP8 (PRR5-ARHGAP8 readthrough)
- CHMP4B (charged multivesicular body protein 4B)
- RNF43 (ring finger protein 43)
- KDF1 (keratinocyte differentiation factor 1)
- EPS8L2 (EPS8 signaling adaptor L2)
- SMPDL3B (sphingomyelin phosphodiesterase acid like 3B)
- KRTCAP3 (keratinocyte associated protein 3)
- COX19 (cytochrome c oxidase assembly factor COX19)
- GPR35 (G protein-coupled receptor 35)
- TMEM141 (transmembrane protein 141)
- CDK10 (cyclin dependent kinase 10)
- PRRG2 (proline rich and Gla domain 2)
- PRSS8 (serine protease 8)
- SLC29A2 (solute carrier family 29 member 2)
- CLDN3 (claudin 3)
- TMC4 (transmembrane channel like 4)
- OCLN (occludin)
- ESRP2 (epithelial splicing regulatory protein 2)
- ELF3 (E74 like ETS transcription factor 3)
- KCNQ1 (potassium voltage-gated channel subfamily Q member 1)
- EPB41L4B (erythrocyte membrane protein band 4.1 like 4B)
- MAPK13 (mitogen-activated protein kinase 13)
- ACSL5 (acyl-CoA synthetase long chain family member 5)
- PPP1R13B (protein phosphatase 1 regulatory subunit 13B)
- DLG3 (discs large MAGUK scaffold protein 3)
- HOXB9 (homeobox B9)
- PRR15L (proline rich 15 like)
- MYH14 (myosin heavy chain 14)
- LSR (lipolysis stimulated lipoprotein receptor)
- SPIRE2 (spire type actin nucleation factor 2)
- EPCAM (epithelial cell adhesion molecule)
- ST14 (ST14 transmembrane serine protease matriptase)
- ARHGAP27 (Rho GTPase activating protein 27)
- GALNT12 (polypeptide N-acetylgalactosaminyltransferase 12)
- ABO (ABO, alpha 1-3-N-acetylgalactosaminyltransferase and alpha 1-3-galactosyltransferase)
- TMEM63A (transmembrane protein 63A)
- CHMP4C (charged multivesicular body protein 4C)
- SLC44A3 (solute carrier family 44 member 3)
- MARVELD3 (MARVEL domain containing 3)
- ZDHHC6 (zDHHC palmitoyltransferase 6)
- ENTPD6 (ectonucleoside triphosphate diphosphohydrolase 6)
- ANXA11 (annexin A11)
- RASSF7 (Ras association domain family member 7)
- CDS1 (CDP-diacylglycerol synthase 1)
- CLDN4 (claudin 4)
- MARVELD2 (MARVEL domain containing 2)
- CASP6 (caspase 6)
- CGN (cingulin)
- ARHGAP8 (Rho GTPase activating protein 8)
- CLDN7 (claudin 7)
- NSUN7 (NOP2/Sun RNA methyltransferase family member 7)
- CDC50B (cell division cycle 50 P4-ATPase accessory subunit B)
- CNKSR1 (connector enhancer of kinase suppressor of Ras 1)
- MFSD6L (major facilitator superfamily domain containing 6 like)
- ANKS6 (ankyrin repeat and sterile alpha motif domain containing 6)
- CRB3 (crumbs cell polarity complex component 3)
- PTPN3 (protein tyrosine phosphatase non-receptor type 3)
- FBXO34 (F-box protein 34)
- ELMO3 (engulfment and cell motility 3)
- PRDX5 (peroxiredoxin 5)
- ARRDC1 (arrestin domain containing 1)
- C1orf210 (chromosome 1 open reading frame 210)
- TMEM125 (transmembrane protein 125)
- MROH1 (maestro heat like repeat family member 1)
- R3HDML (R3H domain containing like)
- TNFSF15 (TNF superfamily member 15)
- SH2D3A (SH2 domain containing 3A)
- EPS8L3 (EPS8 signaling adaptor L3)
- ATP2C2 (ATPase secretory pathway Ca2+ transporting 2)
- CDH17 (cadherin 17)
- RAB25 (RAB25, member RAS oncogene family)

Gene list: LINC01106
